# muscle cell of abdominal 6 dorsal oblique muscle 1

Organism: Drosophila melanogaster
Source: FlyBase phenotype annotations (phenotypic class, or the anatomical structure affected)

Any muscle cell (FBbt:00005074) that is part of some abdominal 6 dorsal oblique muscle 1 (FBbt:00058681).

Genes whose perturbation gives this phenotype (3):
- Dr (Drop): Dr<Δ68> PMID:9486795
- insc (inscuteable): insc<P49> PMID:9450926
- numb (numb): numb<3> PMID:9450926; numb<1> PMID:9450926; numb<unspecified> PMID:9739121; 2 more

Identifier: FBbt:00000874
Synonyms: A6 DO1 cell
Parent terms: is a muscle cell of A1-7 dorsal oblique muscle 1; is a abdominal 6 dorsal oblique muscle cell; part of abdominal 6 dorsal oblique muscle 1
